Organism: Mus musculus (genes given as human orthologs)
Source: Harmonizome dataset MPO Gene-Phenotype Associations
Set type: phenotype
Association: gene-phenotype associations from phenotyping studies of knockout mice
Measurement: association by various assays depending on phenotype

Genes (12):
- ARPC1B (actin related protein 2/3 complex subunit 1B)
- AFF3 (ALF transcription elongation factor 3)
- COL4A5 (collagen type IV alpha 5 chain)
- USP21 (ubiquitin specific peptidase 21)
- PFN1 (profilin 1)
- MAP3K1 (mitogen-activated protein kinase kinase kinase 1)
- TFF1 (trefoil factor 1)
- AP2A2 (adaptor related protein complex 2 subunit alpha 2)
- DBN1 (drebrin 1)
- AP3S2 (adaptor related protein complex 3 subunit sigma 2)
- PEDS1 (plasmanylethanolamine desaturase 1)
- ARID4A (AT-rich interaction domain 4A)

Set: decreased circulating fructosamine level
decrease in the concentration in the blood of total non enzymatic glycated proteins in the blood (Mammalian Phenotype Ontology, MP_0010088)
Link: http://www.informatics.jax.org/searches/Phat.cgi?id=MP:0010088
